Gene list: LXF-289
Species: Homo sapiens
Database: Harmonizome dataset COSMIC Cell Line Gene Mutation Profiles
Set type: cell line
Association: gene-cell line associations by mutation of gene in cell line
Measurement: gene mutation by data aggregation

Genes (672):
WSCD2, KCNK6, FBN1, SPEG, HNRNPCL1, OPN4, CPEB4, ARHGEF10, KLF14, GIMAP7, CNIH3, CYLC1, CPM, MEGF10, UNC5D, CRLF1, PKHD1L1, CSMD2, CLIP1, ZNF782, GABRR1, CFAP65, SH2B1, GZMH, OLFML2B,
PCF11, ECM2, PHLDB1, STYXL2, VWA5B1, PDE4B, OSM, KASH5, ZSCAN18, LPCAT3, HELT, CDHR5, EIF3I, PTPN4, WNK2, RLF, SLC12A9, DRD2, PLA2G12B, MDH1B, PLEKHG1, EEF1DP1, IFT140, KIAA0319L, WIPF3,
HGD, PPFIA2, FSIP2, PIAS3, RIMS2, AFG2A, MAGI1, MUC6, SACK1H, UNC80, MORC3, SLC35F4, VSTM2A, ST6GALNAC1, ARHGAP32, NR1I2, STAMBPL1, DEAF1, NFU1, ARID4A, PEG3, PSMA3, CSNK1G1, ZNF862, OR5D18,
STYK1, PCDH8, KAT6B, PDCL3, FGA, ZFHX3, GRM4, A1BG, WDR1, BBS9, SCG5, UNC45B, UNC13C, PCDHB6, NRAP, SCN11A, USP20, PLCB4, MRPL2, SLC22A9, DIP2A, JCAD, SPATA31D4, RXFP3, DLD,
DYRK4, CACNA1C, DBX2, ASAH2B, NANOGNB, KRI1, DSP, VLDLR, DTWD1, MYBPC1, ADAM11, CCDC88A, ZDHHC4, BCAN, ANGPTL2, CHAD, TSPOAP1, STAT5B, CCDC81, IFT80, ADCK1, HK1, PTGER4, TMEM161B, COL11A2,
CAPN1, GLYAT, ANK1, TRPM6, TNMD, PLD1, KIF23, GAPT, KIR2DL3, PIWIL2, SRXN1, ASB13, COG2, PIGO, ATP1A3, SNX7, VAV2, AP3D1, CYP2A6, HERC3, NRIP2, CTTNBP2, AMOTL1, SUPT5H, DDR2,
HEXA, DEFB4A, GRK6, FAM135B, KIAA1671, CAPN9, OR8D4, ENAM, DNAH17, PIK3AP1, ELOVL2, KRTAP22-1, POLA2, DOCK11, DNAI2, ARHGEF17, MGA, GALNT11, FLG, SYNE1, MAZ, BCLAF1, UPF2, TTYH2, ZIM2,
SH3BP4, TLK2, FARSA, COL12A1, NXN, KCNH1, MYO3A, VWF, RAD21, KCNC1, PCDHG@, CNTRL, MUC19, LRP5, OR2G3, AHNAK, TNFSF13B, PEPD, ELMO1, MUC16, COL4A1, COL5A3, CHP2, CNTNAP3, AJAP1,
VCL, PCDHB18P, CDH6, ZIC4, ATP8B4, DDX47, GSS, RERE, MTR, USP32, RGPD4, MUC12, COLEC12, TIMM8B, GLRB, SKIL, PTMS, RIMBP2, LAMA1, BPTF, SCML4, OR13C8, MYO1B, ITGA7, CTNND2,
CTDP1, GYPB, KLHL38, EFL1, COG4, RAI1, ITIH2, PACS1, ZDHHC13, ZNF479, SLC22A14, ATF7IP2, SYT5, GSTP1, ACR, ANKRD12, ZNRF3, SCN8A, IL6R, ZKSCAN7, EPHA6, ABCC9, JRKL, EHMT1, NLRP3,
CMTM3, OR4C11, PTGFRN, FCGBP, ZNF716, AMY2B, HDAC4, SLC49A4, PCDHA11, SETD6, SFI1, CLN8, RAD54L2, NTM, FLJ45831, PIK3R5, CDKN2A, USH1C, OR9I1, ACVR2A, PTDSS1, PIP5K1C, KTN1, AGO2, MORC2,
INPP5J, KIF20B, OR8D2, TG, OR6A2, UNC79, MTMR9, DECR1, CD1E, ZIC1, ELAVL2, SETX, OR5D16, GBP4, OR52E2, FAM180B, ZC3HAV1L, FRG2C, PCDH15, TKTL2, HLA-DRA, ALKBH8, SLC17A4, PRC1, ASIC1,
USP42, ELAC2, OR10S1, CSNK1A1, PRDM12, ZNF835, ZNF350, WNT8A, CCDC106, HIPK2, C2CD2L, EVX2, MARCKS, CCDC74B, KRT6B, NCAPD2, DISP3, UGT2B28, KIF26A, TMEM92, ZFP57, PTH2R, ALAS2, TRIM15, CCDC116,
PAX6, RAB3GAP2, KPNB1, AMOTL2, MBD5, CYP7B1, ELMOD1, PFAS, DCHS1, EXOC2, CDCA7L, ELF3, ADAMTS7, UNC13A, HPS5, SAMD9, GCN1, ZNF737, LYPLAL1, NYAP2, LCP1, EGR3, GBA1, ELOA2, MYH7,
KIF18B, STK17A, C7, FAT3, RTP2, NEDD4L, LOXL3, ZNF329, LMBRD2, NUFIP2, ZFHX2, GLE1, CHD7, ADAMTS5, IPMK, HMCN1, CBR4, PAPOLA, AFF3, CECR2, MSTO1, OR5B17, LCTL, XPO6, DYNC2H1,
GPATCH2, NRP1, OR13C4, FRMD4A, TRIM58, RPL14, POLM, BRD2, BTBD7, TCTN3, IMMP2L, TRAPPC9, RYR3, PIWIL3, BLVRA, ZNF567, STXBP4, ABLIM3, PLEC, OXCT1, PKD1L1, GTSE1, TTLL6, ZNF107, MECP2,
PGGHG, WDR89, HDAC5, IKBIP, NWD1, RNF19B, GRK5, NPC1, RP1L1, MYH15, CERS4, CNGB3, CEP162, TUBA3C, NSMCE2, RRBP1, SEC24B, DIP2B, CAB39, ASPM, SRCAP, VPS16, ADAMTSL1, GSTM4, GPRC5B,
PPARG, HSPG2, SCTR, KLHL40, FADS6, FAT1, NPHS1, ZNF66, ADAMTSL2, ADGRB3, TFAM, ARG2, CFHR1, ATP2A1, ZNF780B, COL6A6, ZFP28, MYEOV, OR10J3, EDEM3, MMS19, CNTNAP5, CCSER1, MARK3, SEMA4G,
SZT2, CCT2, TBC1D8B, ASIC5, PDE7A, ADGRG4, CD22, SP1, OR56A4, TBL1Y, SLITRK6, PCDHGA2, CACNA1B, PLXDC2, GRIN2B, DNAJC21, COBLL1, CACNA1G, MTSS1, LCE2B, TRH, MUC4, OR5M9, CUL1, PTPRJ,
CCDC150, SPTA1, CCDC149, DLK1, EIF3L, UBB, NSD1, CAMSAP1, BTAF1, SVEP1, NAALADL2, ATP11B, EHD4, PLEKHG3, DMBT1, GRIN3A, TP53, TTN, PCDH18, SLA, ACKR1, SLC38A2, DGCR8, ITIH5, DSCAML1,
VCAN, ZNF215, ABCB4, CBLB, RAB3GAP1, GPC2, MED7, ADRA1B, SEPTIN3, LCN1, COL1A2, DOCK2, DHX29, ELL2, ULBP1, ZBTB20, SSTR4, LPA, TPTE, EIF2AK3, CTNNB1, R3HDML, PROKR1, SP6, PLCXD3,
ABCA10, PARVB, XIRP2, LRRK2, ZFP36L2, THOC1, NTSR2, HACL1, MDM2, EXT2, KIFC3, FRAS1, FBXL7, ADGRG7, IRX1, TMED4, CHD1, OR10G9, ERCC6, SLC25A18, OR2L3, STAMBP, IL27, IQGAP3, RNF145,
SPIDR, DNA2, ATM, FKBP10, PPP1R3A, TEX15, GDF3, ITPRID1, ZNF28, PGC, HDAC9, SOS1, GIMAP8, DOP1B, ZKSCAN1, NPSR1, ZNF484, MACF1, ROCK2, SERPINA11, PUS1, POM121L2, TRPV6, DPP3, BSN,
OR2L13, SLIT2, ANKRD55, GIT2, GLIPR1L2, NRCAM, AUTS2, SH3TC2, SPEN, SGSH, ESPNL, SLC23A3, AKR1C3, CCDC33, KMT2A, LPL, GPR12, PLEKHA5, GFM1, ACAD8, LAMB2, NAV3, INHBE, VPS13C, SLCO2A1,
SIGLEC7, ATPSCKMT, TMEFF2, INTS1, DNAJC14, MS4A6A, CFAP46, CTNNA2, REG1A, AGAP7P, KCNJ14, POLR1A, NEB, PUDP, GRK4, DEPTOR, KCNH3, NWD2, HIVEP3, OR13C5, CACNA2D4, RYR2, FLNB, PKD1, KIF16B,
NTSR1, PAPPA, SPATA31D1, TOP2A, ZFHX4, NUP98, MMD, DCUN1D4, LRP1B, PTN, FBXL13, BPIFB2, OR5T1, ZNF507, CUX2, QRICH1, CST9L, AP4M1, PTK2B, WDR90, BCAS1, CD33, PRR23A, KLKB1, ANKZF1,
TSHZ3, DYSF, SPTBN5, MUC21, EIF4ENIF1, KANSL1, RUFY4, SPPL2A, BMPR2, CD163L1, AQR, SMAD5, ATOH8, ZEB2, GPR75, OLFML1, TENM4, ERCC3, CCSER2, A1CF, RBM46, LIG4
